Organism: Homo sapiens
Source: Gene Ontology annotations
Aspect: biological process
Evidence codes: IBA biological aspect of ancestor; IC inferred by curator; IDA direct assay; IEA electronic annotation; IGI genetic interaction; IMP mutant phenotype; ISS sequence or structural similarity; NAS non-traceable author statement; TAS traceable author statement

Genes annotated directly (44):
- LIMK1 (LIM domain kinase 1): involved in, TAS PMID:10436159
- EPS8L2 (EPS8 signaling adaptor L2): involved in, IDA PMID:14565974; IBA; IEA
- RHOA (ras homolog family member A): involved in, TAS PMID:10436159; IDA PMID:21565175; IMP PMID:23241886; IDA PMID:26529257; 4 more
- RHOB (ras homolog family member B): involved in, TAS PMID:3888408
- ARHGAP27 (Rho GTPase activating protein 27): involved in, ISS
- PDPN (podoplanin): involved in, IMP PMID:25486435
- MYO6 (myosin VI): involved in, NAS PMID:29467281
- RIPOR1 (RHO family interacting cell polarization regulator 1): involved in, IMP PMID:27807006
- CFL1 (cofilin 1): involved in, TAS PMID:10436159
- CTNNAL1 (catenin alpha like 1): acts upstream of or within, IDA PMID:12270917 | involved in, IEA; IBA
- ARHGAP5 (Rho GTPase activating protein 5): involved in, TAS PMID:8537347; IBA
- EPS8L1 (EPS8 signaling adaptor L1): involved in, IDA PMID:14565974; IBA; IEA
- ARHGEF7 (Rho guanine nucleotide exchange factor 7): involved in, IMP (has input LRRK2) PMID:25500533
- RHOD (ras homolog family member D): involved in, TAS PMID:9116026
- PHACTR4 (phosphatase and actin regulator 4): involved in, ISS; IEA
- AGTR1 (angiotensin II receptor type 1): involved in, IDA PMID:15611106
- TAX1BP3 (Tax1 binding protein 3): involved in, IDA PMID:10940294
- ARHGAP29 (Rho GTPase activating protein 29): involved in, TAS PMID:9305890
- ARHGDIG (Rho GDP dissociation inhibitor gamma): involved in, TAS PMID:9113980; IEA; IBA
- SH3BP4 (SH3 domain binding protein 4): involved in, NAS PMID:29467281
- ARHGAP4 (Rho GTPase activating protein 4): involved in, TAS PMID:8570618
- ROCK2 (Rho associated coiled-coil containing protein kinase 2): involved in, IMP PMID:24065547; IDA (part of positive regulation of stress fiber assembly) PMID:39106863; IEA; IBA
- MYO9B (myosin IXB): involved in, IC PMID:9490638; IEA
- PTH (parathyroid hormone): involved in, IEA
- RHOG (ras homolog family member G): acts upstream of or within, IDA PMID:12376551 | involved in, TAS PMID:1620121
- ARHGEF11 (Rho guanine nucleotide exchange factor 11): involved in, IDA PMID:10026210; IEA
- CELSR1 (cadherin EGF LAG seven-pass G-type receptor 1): acts upstream of or within, ISS
- ARHGEF12 (Rho guanine nucleotide exchange factor 12): involved in, NAS PMID:29467281; IEA
- LRRK2 (leucine rich repeat kinase 2): involved in, IDA (has input ARHGEF7) PMID:25500533
- CDH13 (cadherin 13): involved in, IMP PMID:15703273
- ROPN1B (rhophilin associated tail protein 1B): involved in, TAS PMID:11278869
- ARHGAP6 (Rho GTPase activating protein 6): involved in, NAS PMID:10699171; TAS PMID:9417914
- ARHGEF3 (Rho guanine nucleotide exchange factor 3): involved in, TAS PMID:10873612
- NGFR (nerve growth factor receptor): involved in, IDA PMID:16712417; IBA
- COL1A2 (collagen type I alpha 2 chain): involved in, IDA PMID:17217948
- ADGRG1 (adhesion G protein-coupled receptor G1): involved in, IDA PMID:21708946
- GIPC1 (GIPC PDZ domain containing family member 1): involved in, NAS PMID:29467281
- EPS8 (EGFR pathway substrate 8, signaling adaptor): involved in, IBA; IEA
- RTKN (rhotekin): involved in, IDA PMID:15480428
- ARHGAP1 (Rho GTPase activating protein 1): involved in, TAS PMID:8253717
- ARHGEF1 (Rho guanine nucleotide exchange factor 1): involved in, TAS PMID:10747909
- ADRA2A (adrenoceptor alpha 2A): involved in, TAS PMID:9624180
- ROCK1 (Rho associated coiled-coil containing protein kinase 1): involved in, IGI with OPHN1 (regulates cell morphogenesis involved in neuron differentiation) PMID:27160703; TAS PMID:8798490; IEA; IBA
- PIN1 (peptidylprolyl cis/trans isomerase, NIMA-interacting 1): involved in, IMP PMID:20179103

Genes annotated directly: involved in, IBA (9):
- ARHGAP35 (Rho GTPase activating protein 35)
- C15orf62 (chromosome 15 open reading frame 62)
- CDC42EP1 (CDC42 effector protein 1)
- CDC42EP2 (CDC42 effector protein 2)
- CDC42EP3 (CDC42 effector protein 3)
- CDC42EP4 (CDC42 effector protein 4)
- CDC42EP5 (CDC42 effector protein 5)
- EPS8L3 (EPS8 signaling adaptor L3)
- RACGAP1 (Rac GTPase activating protein 1)

Genes annotated directly: involved in, IEA; IBA (4):
- ARHGDIA (Rho GDP dissociation inhibitor alpha)
- ARHGDIB (Rho GDP dissociation inhibitor beta)
- GNA12 (G protein subunit alpha 12)
- GNA13 (G protein subunit alpha 13)

Shown not to apply (1):
- WAS (WASP actin nucleation promoting factor)

Complexes and other annotated entities (1):
- LIFT actin modulation complex: involved in, NAS PMID:29467281

Further genes annotated to more specific terms (3):
- NTN1 (netrin 1)
- SHTN1 (shootin 1)
- WAS (WASP actin nucleation promoting factor)

GO term: Rho protein signal transduction
An intracellular signaling cassette in which a small monomeric GTPase of the Rho subfamily relays a signal.
Identifier: GO:0007266
Synonyms: Rho mediated signal transduction
Parent terms: is a small GTPase-mediated signal transduction
Child terms with annotated genes: Cdc42 protein signal transduction (3)
